# MAZ CH12.LX mm9

Organism: Mus musculus
Source: Enrichr library ENCODE TF ChIP-seq 2015
Set type: target genes near binding peaks of a transcription factor in ChIP experiments
Resource: http://genome.ucsc.edu/ENCODE/downloads.html

Genes (2000):
Pls1, Uhrf2, Pgam5, Ndufb11, C1galt1, Itch, Rhob, Mrpl41, Sptlc1, Sdr39u1, Rnf141, Zfp36, Dusp16, Cdc42, Kcnk10, Atp5f1d, Hmgn2, D030047H15Rik, Traf2, Phb2, Zfp54, 4932412D23Rik, Dhx35, Timp2, Ciz1, Edc3,
Ada, Zc4h2, Zfp606, Bend6, 4931440P22Rik, Rgs11, Elmo1, Cdk18, Ldlrap1, Gtf2h4, Prmt2, Tchp, Arhgap24, Zfp628, Zfp120, Lig3, Adk, Pus7l, Ghitm, Fastkd3, Zfp605, Mbtps1, Hus1, Kcns1, Zdhhc24,
Taf15, Anxa6, Flt3, B4galt3, Tgfb3, Zfp612, Rngtt, Ddhd2, Dynlrb1, Vim, Rpain, Arhgef39, Prnp, Zfp760, Siral2, Gns, 9130401M01Rik, Ankib1, Yod1, Dnaaf9, Bub1b, Sigmar1, Ralb, Fxr2, Inka1,
Acsf3, Nkiras2, Nhlrc3, Unc119b, Acap1, Spata13, Nxph3, Abcf3, Mrtfa, Dnajb1, Uba1, Parp6, Bltp1, Tyk2, Prelid1, Zfp12, 9530082P21Rik, Kansl1l, Pign, Cdk5rap3, Naxe, Rexo5, Dancr, Zfp810, Whr1,
Ankrd50, Gipc1, Capn5, Cnot11, Pick1, Aprt, Zfp846, Elk1, Mdp1, Sucla2, Ubxn7, Cgn, 2310011J03Rik, Hnrnpll, Rab10os, Tfe3, Trdmt1, Ermp1, Haus3, Tmem97, Paqr8, AU019990, Tsr1, Ncapg2, Ubash3b,
Phf11b, Mis18a, Gpr162, Abhd11, Abi1, Fam50a, Polr3h, 4933439K11Rik, Myh9, Ppa1, Trim12c, Fchsd1, Zeb2, Amz2, Tmem14c, Wdr76, Ppdpf, Tut1, Tgoln2, St7l, Palb2, Nme1, Ccnf, Slc38a10, Cass4,
Mtpn, Lrrc32, Pgap1, Cc2d1b, Stt3b, Tubgcp6, Csgalnact1, Aadat, Wiz, Mir1893, Rad9a, Parp11, Adhfe1, Smyd2, Grb14, Apeh, Mthfd1l, Fastk, Tle6, Trak2, Fbxo21, Abcd4, Ncbp2, Etnk2, Tapbp,
Ddx59, H2-T11-ps, Mtg2, Eef1g, Ilf3, Lims1, Dio1, Ngrn, Dnajc17, Khdrbs1, Thap3, Cplane1, Pcif1, Prmt2ip, Dbt, Plcg1, 9330159M07Rik, Zfp821, Nono, Rpl41, Araf, C1qbp, Rnf41, Nckipsd, Gimap7,
Frg1, Irag2, Emc8, Padi2, Uqcc6, Rnf34, Spsb3, Tspyl3, Mknk1, Cebpzos, 1700007L15Rik, Atp5f1e, Atp6v1g1, Nucb1, Atxn7l1, Psd, Vps11, Zup1, Bambi, Actr1b, Cep55, Tmed9, Zfp593, Ccz1, Mmp10,
Gm5464, Kcnk5, Gm6938, Mier2, Aldh3a2, Cln6, Marf1, Ints5, Pepd, Anapc4, Smug1, Pdcd7, Mapk11, Zbtb45, Slc45a3, Ino80, Map4k1, Tkt, Mtch1, Tpt1, Mageh1, Yrdc, Smad5, Maip1, Tceal8,
Gk5, Dhrs11, Pik3c2b, Glul, Wdr74, Mrpl45, Nbeal2, Pisd, Csnk1g3, Slc8b1, Pak2, Rab18, Hp1bp3, Trim28, Tmub2, Nthl1, Fbxo34, Luc7l, Dpf2, Psmd8, Snhg17, Ube2h, Slc27a4, Nceh1, Ccdc15,
Med4, Fabp5, Parp4, Cxxc1, Mark2, Tgfbrap1, Cep41, Vax2, Ppfibp1, Tcaim, Cox7a2, Akap3, Tet3, Rasal1, Ndufs3, Zfp784, Pex6, Enpp1, Tpra1, Zkscan1, Mrps18a, Pisd-ps1, 1810021B22Rik, Hoxb4, Slc35g1,
Sdha, Tmem183a, Rnf25, Cars1, Hddc2, Camk1d, Haus4, Nos2, Ociad2, Gpatch4, Kcmf1, Arl8b, Nsun5, Shisal2b, Txndc16, Tvp23b, Gm13283, Rab23, Heca, Fcho2, Fkbp15, 2610005L07Rik, Ldah, Sdhc, Shc1,
Lrriq3, Ddit4l, Scaper, Zkscan14, Dcaf15, Shld2, Chst12, Bbof1, Emc6, Cers2, Glmn, Elac2, Agtrap, Ccdc71, Cdc50a, Nln, Mad2l1bp, Dtwd2, Rps10, Cdip1, Arap1, Ubxn6, Tef, Rpl8, Pola2,
St6gal1, Sp2, U2af2, Atp6v0b, 4930539J05Rik, Bid, Prpf40b, Txndc17, Dnajc30, Gmps, Ube2l6, Hdac10, Coq8b, Trim34a, Myzap, Ints6l, Sf3b1, Icam1, Tgfbr2, Tpmt, Krit1, Rtf2, Gramd1b, Ctu2, Acy1,
Itgb1bp1, Garin5a, Kmt5a, Flnb, Rcan1, Riox1, Fmn2, Hif1an, Cfp, Dhps, Dhrs1, Kif3c, Polr3g, Pstpip1, Grin2d, Cd5, Gpsm3, Gm15760, Ndrg3, Fam171b, Zcchc7, Dis3l2, Ppm1e, Tmed3, Ciao1,
Psmb6, Phf21b, Dnai3, Rpl36, Mospd3, Nub1, Taf3, Minpp1, Maged1, Them4, Spg11, Clic5, Taf1b, Ptpn3, Mydgf, St13, Hspe1, Mir3960, Ifngr1, Metrn, Lhfpl4, Timm10b, Vamp4, Bcl10, Exoc2,
Slc25a12, Coq5, Fra10ac1, Kbtbd4, Zfp87, Pwp2, Atp5mf, Dcaf12, Crtc1, Dhx32, Tnrc6a, Fam107b, Phf8, Adamtsl5, Zmym1, Gpr107, Ndufb8, Dtd1, Ints2, Crbn, Mdm4, Entpd5, Copg1, Tulp3, Nop56,
Unkl, Mien1, Gtf3c2, Sephs1, Ppme1, Atxn1, Zfp451, Prpsap2, Ptpn6, Tfrc, AI848285, Mvb12b, 2010016I18Rik, Papss1, Platr4, Dync2i2, Slc20a1, Llgl1, Rab10, Nxn, Il6, Praf2, Ccnd3, Tprg1l, Prss34,
Usp2, Cd79b, Chchd7, Iars1, Morc3, Prkacb, Hsd17b7, 1700003F12Rik, Zfp260, Golga4, Snapin, Me2, Zdhhc17, Zfp212, Slc38a12, Osbpl11, Fam174a, Spin4, Acadsb, Spi1, Wdr5b, Snhg20, D330023K18Rik, Uxt, Mrpl9,
Ube2d-ps, Xkr8, Lpcat1, Sbno1, 4930465K10Rik, Slc9d1, Cfdp1, Spef2, Ubiad1, Bcl2a1b, Fcho1, Uqcrc1, Zfand4, Dhx36, L1cam, AV039307, Kif1c, Cwc15, Ier5, Nsl1, Mrpl44, Cul5, Akr1a1, Wdr59, Acp6,
Cyren, Fbxo4, Odf2, Ccnq, Ccdc62, 2410002F23Rik, Gfod2, Clcn6, Nrde2, Cd38, Tgfbr3, Dhdds, Abhd14b, Limd2, Dbp, Mpzl1, Mrps33, Mul1, Babam2, Pigc, Acss2, Cry2, Kcnab3, Tatdn1, Mars1,
Sec13, Eif4enif1, Oxct1, Shmt1, Cers4, Gm20753, H2-Q4, Rpl31, Ap1s3, Osbpl6, Rasal3, Bag5, Btd, Zswim7, Paip2b, Eefsec, Acyp1, Naip2, Bdp1, 4930581F22Rik, Fkbp14, Junb, Dynlt1b, Rpl23, Gtse1,
Gm16576, Smu1, Dcaf4, Fech, Ezh2, Ebi3, Lpcat4, Msto1, Slc43a2, Nbas, Ss18, D130017N08Rik, Ddx20, Uggt1, Polr1h, Ganab, Hspa4l, Milr1, Tcn2, Scyl1, Zdhhc13, Atp8b2, Rnasek, Ndufa2, B230217C12Rik,
Inafm1, 2810021J22Rik, Mbtd1, Adamts10, Cep85l, Lxn, Zfp384, Pdia4, Snx11, Il11ra1, Tmem230, Nfe2l2, Zfp456, Cdkl1, Inpp5e, Mtmr14, Mtrr, Mettl6, Fahd2a, H2-K1, Fbxw8, Ttc38, Cage1, Mbd2, Six1,
Bloc1s2, Gpr146, Ripor1, Dennd1c, Phf21a, Rnf185, Naa35, Calcoco1, Hbq1b, Atp5f1a, 0610040F04Rik, Abcc5, Slc25a16, Dut, G6pc3, Dck, Anp32e, Frmd5, Bacc1, Pyroxd1, Ppia, Fzd2, 1810055G02Rik, Dlat, Gcm2,
Tmem201, Usb1, Mgmt, Ptpn9, Rgs14, Mkln1, Atrip, Rfc2, Prmt7, Hexa, Rin2, Cdca2, Cmtr1, Crip1, Usp4, Colgalt1, Pmpca, Smarcd1, Akr1b1, Ptbp2, Csrnp2, Stk36, Suco, Ubqln4, Fto,
Pim3, 1700025G04Rik, Zfp597, Sorcs2, Kidins220, Lasp1, Vps33a, Llgl2, Atg12, Ccdc157, Tm7sf2, Ankrd39, Rab39a, Zc3hc1, Flcn, AA543186, Mageb3, Cbr1, Cdca7l, Drosha, P2ry2, G3bp1, Dnajb12, Trib3, Ascc2,
Cfap184, Arl4d, Crip2, Smarca4, Eif1ax, Tbc1d32, Rnpep, Susd6, Osbpl7, Atp6v1c2, Dgkq, St8sia4, Cdc14a, Pkp2, Sf3a1, Ankrd16, Hltf, Rinl, Fa2h, Rab31, Zfp64, Ctnnb1, Pcgf3, Exoc6b, Pycr1,
Mcm6, Dap, Fyttd1, Dtx3l, Strn, Fbf1, Traip, Ifrd2, Ifit1bl2, Gm4532, Dalrd3, Drc11, Ap1g1, Arl2, Tex10, Rmp24, Il17ra, Gpr174, Bfar, Adprs, Plekhm3, Slc16a2, 1110038F14Rik, BC029214, Plekhf1,
Zfp51, Krr1, Lmbrd2, Phf11a, Mysm1, Coa4, Prrc2c, Emc10, Vps16, Pxmp2, Vps53, Tbc1d19, Ranbp6, Bhlhb9, Ehd2, Cacna1g, Sema7a, Mfsd6, Rtn4, Ccdc134, Nde1, Usp22, Erich1, Klhl36, Ripor2,
Mrps7, Mpp7, Ngly1, Nt5c, Alkbh5, Snapc4, Mrpl10, Pmpcb, A730008H23Rik, H2az2, Nit1, Tmem220, Rpl9, Epn1, Pogk, Gpsm2, Ocrl, Cstb, Lratd2, Riok1, Zbtb33, D5Ertd605e, Hhex, Slc66a1, Tango2,
Gosr1, Immt, Efna4, Borcs6, Exoc7, I730030J21Rik, Zfp148, Gm13286, Wdr46, Elmod3, E2f7, Eef2, Sack1d, Mfn1, Nprl2, Pkmyt1, Adora2a, Dpp9, Acsl3, Etv5, Mark4, Paqr5, Olfml2b, Sec31a, Cops3,
Rnu12, Selenok, Rnf135, Cep164, Hibch, U2surp, Ska1, Naip5, Mir212, Gadd45a, Msh5, Ralgapb, Fnta, Ercc6l, Ckmt1, Acot13, Eif4g3, Smim8, Ube3b, Myo1c, 5730460C07Rik, Nop9, Slc4a2, Ywhab, Sros1,
BC051226, Lhx4, Atp6ap1, Pomk, Cdc16, Pierce2, Zfp422, Susd2, Slc9a8, Klhl7, A230056J06Rik, Rpp14, Notch2, Cmas, Vti1b, Dpp3, Hspg2, Pdlim1, Zmiz1, Limd1, Acad12, Stambp, Ppp4c, Tgds, Atxn3,
Slc6a8, Ywhag, Rpl5, Pdp2, Sdf2, Zc3h14, Cdadc1, Clip1, Cldn25, Map1lc3a, Pcx, Gm10825, Acbd6, Gskip, Parail, Rflnb, Bet1l, Tsku, Tnrc6c, Prss41, Iba57, Klk8, Hsp90ab1, Psd4, Trim27,
Vezt, Ints12, Nectin1, Serpine1, Mcm4, Thap7, Rps8, Tbrg4, Mgme1, Sptan1, Pigv, Serpinb9, Trmt10c, Atxn7, Cep131, Amer3, A330035P11Rik, Dnajc1, Asb13, Arl6ip4, H2bc18, Zfp52, Strip2, Ipo9, Pex19,
Ydjc, Cbarp, Mccc1, Vps51, AW549877, Abca5, Rps6kc1, Pcna, Mrps17, Yeats2, Top3b, Atxn1l, Ano10, Rps20, Utp15, Zfp142, Slc35f2, Mrpl58, Arg2, Cfl2, Hjurp, Rabif, Tatdn3, Dusp19, Klk4,
Gpsm1, Gstt2, Fhip1b, Tinf2, Rbm12b1, Pamr1, Pbxip1, Cdkn1a, Tmem19, Lcmt1, Naa20, Decr1, Pole4, Ciao3, Prkaa1, Ablim3, Dph7, Asap3, Syt17, Asrgl1, Atp5pf, Srsf9, Tcf12, Slc52a3, Ogg1,
Ibtk, Ssbp4, Fam89b, Ascc3, Selenoo, Rbm18, Kif13b, Mrpl53, Cwc27, Rpl6, Rprd1a, Arhgap1, Syp, Jkamp, Stam, Cyp2d22, Sik2, Mindy3, Heatr5a, Rtkn2, Cops2, Itgam, Tmem42, Inppl1, Tiprl,
Tcof1, Fbxl6, Trnt1, Bmp8a, Snhg18, Atad1, Hps6, Zfp106, Ccdc85b, Nrbp1, Gnb1l, Nat2, Hsf1, Lmf1, Mga, Ly6d, Abcb10, Dnai1, Angel1, Pitpnm1, Lpar6, Gm17801, Terf2, Snx12, Paics,
Spata7, Dnaaf6, Slc10a3, Nxnl2, Bysl, Ubxn1, AI480653, 4930481A15Rik, Sf3b2, Crk, Zbtb42, Antxr2, Gas2l3, Sec16b, Exosc1, Dusp23, H2-Eb2, Dnlz, Sod2, Ino80c, Atg14, Arih2, Cacfd1, Fuz, Prcp,
Zfp273, Ubr1, Rab1b, Gm13752, Yes1, Fam117a, Atp6v1c1, Gpr171, Rab9, Zbtb26, Dolk, Zfp65, Pdha1, 1110006O24Rik, Oat, Trmu, Tmem44, Cdpf1, Map4, Igf2r, Faf2, Ggct, Ahsa2, Ddx51, Myadml2,
Tmco6, Dnase2a, Dhdh, Fhod1, Helz2, Sergef, Timm23, Cd52, Bbs9, Arl14ep, Vma21, Cd164, Dusp11, Arhgap25, Sugct, Dgcr8, Mfhas1, Nme6, Arv1, Det1, Afap1l2, Dmtf1, Rasal2, Myo1d, Yipf5,
Trpm4, Cfap206, Sema6b, 1700018L02Rik, Aplp2, Thoc3, Bloc1s5, Rpl36al, BC048403, Ppp1r12a, Uap1l1, Tmem175, Cabyr, Slc2a6, Fads6, Ccar2, Umad1, Csf1, Il1rap, Mtrex, Zmym2, Tmem143, Cops7b, Pdf, Itprip,
Tmc8, Lin9, Camk4, Recql4, A730017L22Rik, Eno4, Timcc, Tmcc1, Gbp2, Puf60, Acer3, Pip5k1a, Insr, Cep83, Srpra, Sirt2, Jcad, Malsu1, Nup188, Marchf2, Cpsf2, Gprasp1, Slc25a4, Dars2, Gemin7,
Gatd3a, Cttnbp2nl, Stat1, Cpap, Limk2, Pip5k1c, Poln, Card11, Smpd1, Ywhah, Dapk3, Ptgr3, Cnot9, C920009B18Rik, Coa8, Mtx3, Snhg7, Emg1, Chrnb4, Atmin, Hpse, Txnl4b, AI462493, Tesk2, Aup1,
Echdc2, Rad51c, Coro1b, Nmrk2, 4930540M03Rik, Dclre1b, Cand2, 5730455P16Rik, Enkd1, Ckap2l, Hira, Mettl23, Pigk, Kif3a, Agps, Tcirg1, Brf1, Enc1, Brd9, A330041J22Rik, C1qb, Matn1, Tmem135, Phka2, Zfp653,
Arln, Ctsa, Supt6, Xtbd1, 1700084E18Rik, Klf5, Arhgap45, Fyn, Thoc1, 9430037G07Rik, Chek2, Rps6ka4, Polg2, Tmem161b, Gak, Prdx1, Ppm1j, Psmd10, Exoc5, Ggnbp1, Nolc1, Eml5, Fsd1l, Srrt, Smarcb1,
Cuta, Klhl38, Setx, Vps13c, Wdr53, Mx2, Ugp2, Ssrp1, Atp8a1, Ythdf2, Higd2a, Cct4, Hdgf, Ap2b1, Otulinl, Fundc2, Isoc2a, Neu1, Mix23, Hdlbp, Zfp691, Arfgef2, Parp1, Zfp786, Tbp,
Rb1cc1, H2-T23, Glg1, Tedc2, Sesn3, Rpusd4, Mtbp, Msrb2, Zfp808, Elp3, Immp1l, Dele1, Nans, Nhp2, Tuba4a, Ifi211, Synj2, Ppp1r35, Epop, B3galt4, Smg8, Dnajc28, Ro60, Septin6, Eif2d,
Lins1, Snx18, 1700016L04Rik, Josd2, Slc67a1, Rps6ka5, Ssna1, Eif1, Prelid2, Dnal1, Dnmt3b, Dusp28, Lsm3, Fmnl2, Nup155, Ifit2, Gpd1l, Nsg2, Map2k3, Wdr91, Col6a2, Tspan18, Spag5, Ik, Zbtb3,
Hnrnpul2, Ppil3, Cflar, Rnf43, Btk, H2-T10, Pofut1, Mrps30, Zfp300, Lysmd2, Ctps1, Atp9b, Asb1, Arhgef9, Mgat5, Toe1, Gtf2h2, Gm2109, Srsf11, Polr1b, Rabl3, Ttc27, Fbxo44, Fam114a2, Aqp11,
Hid1, Dnajc21, Zfp607a, Sema4c, Txnl4a, 2610020C07Rik, Mpz, G2e3, Wdfy2, Cd83, Cep85, Pttg1ip, Eif2b4, Cntnap1, 4930483J18Rik, Ceacam1, Acox1, Cops6, Ggt7, Vamp3, Zfp266, Ahcy, Mrpl42, Zfp729a, Dcaf13,
Ptdss1, Rsl1d1, Plpp5, Armh3, Bri3bp, Sinhcaf, Iars2, Adam2, Tnfsf14, Sdhb, Tomm70a, Zscan21, Gm16062, A430090L17Rik, Armcx5, Gtf2ird2, Tmem101, Dpy19l4, Trp63, Xrcc6, Slc39a14, Tspan4, Noc4l, Wnt11, Ubr3,
Gtf2a1, Ctnnd1, Parp10, Dhx33, Fbxo38, Osbpl3, Usp32, Bub3, Ano8, Bora, Ube2d3, Exo1, Plac8, Psmc3, Dffa, Tex22, AU022252, Fpgt, Stx1a, Tomm34, Cndp2, Bcl2a1d, Ptcd3, Cmtr2, Mif4gd,
Ddx46, Jmjd6, Far1, Zfp280c, Golga5, Actr2, Cnih4, Gm16675, Anapc13, Ebpl, Avl9, Itpripl1, Zfp84, Secisbp2, Srrm2, Fads1, Actl6b, Zfp53, Smg6, Mrpl28, Prkci, Gtf2h1, Pigq, Ing5, Txlnb,
Ndufv2, Nadsyn1, Clcc1, Ubxn11, Zfp874a, Slc31a1, Taf8, Gpx4, Septin8, Sfxn2, Fdx1, Sec23a, H3f3a, Dmap1, Naa38, Ccdc167, Tsc2, Ncaph, Luc7l2, Scap, Snrk, Slain2, Higd1a, Ap2a2, Hsd3b7,
Wbp1l, Gm4013, Tmem45a, Ppp2r1a, Ogdhl, Kcnj11, Gde1, Vdac2, Plxnb1, Nosip, Pla2g15, Nrap, Dgki, C1galt1c1, Etf1, B230319C09Rik, Lsm2, Mettl15, Zfand3, Mbp, Dhcr24, Gmcl1, Coq7, Nelfe, Dclk3,
Pnpla7, Bud13, Plk2, Lysmd4, Arhgap31, Tm9sf4, Utp14b, G6pdx, D630023F18Rik, Shoc2, Usp5, Akap8, Galnt4, Nol10, 1110065P20Rik, Vamp2, Zfp580, Impdh1, Mettl28, Cdk4, Tubb3, Dop1a, Mindy1, Pdlim7, 2810013P06Rik,
Ntpcr, Brms1l, Slc72a1, Rnps1, Ube2t, Pank2, Dnaaf4, Ndufaf2, Acot9, Cib1, Ackr3, Dtna, Pafah1b2, Ankrd52, Pomt1, Pdss1, Or6k8, Ppard, Trim33, BC029722, Rad9b, Ndufb9, Slc25a17, Txn2, 1810010H24Rik,
Cnksr3, Timm17b, Zfp280d, Mrpl14, Mall, Ppm1h, Tlcd5, Dstn, Gar1, Tmem242, Commd8, Trp53bp2, Mir1945, Amacr, Pld3, Rilpl1, Cuedc1, Tnip1, Fcer2a, Ank3, Rasa1, Smkr1-ps, Slc25a14, Naip7, Slc41a1,
Cnot6, Rrm2, Pitpna, Erfe, Mir2861, Lcp1, Prkab2, Trim56, C130036L24Rik, Zfp1004, Itpkc, 4930567H12Rik, Slc35a3, Unc13a, Timm44, Ppig, Lsp1, Pnma8b, Necap2, Krtcap3, Sfswap, Cyth2, Mir1894, Fbxl13, Bambi-ps1,
Hilpda, Dtd2, Iqcc, Gm19710, Mief2, Creb5, Saal1, 4933406C10Rik, 6530402F18Rik, Akap8l, Zkscan8, Ndor1, 4931414P19Rik, Tbc1d20, Jakmip2, Phc2, Rangrf, Pdik1l, Atad5, Snx4, Zpr1, F3, Cc2d1a, Kat5, Bpi,
Tapt1, Ighmbp2, Sit1, Tmem192, Pdrg1, Rnf122, Bmi1, Usp14, Trmt11, Bbs7, Macf1, Pola1, Stk38, Il2rb, 6330418K02Rik, Gpatch11, 5031434O11Rik, Shpk, Phf6, Eme2, Fkbp8, Flywch1, Nanos1, Celf6, Sf3a3,
Casp6, Capza1, Ccrl2, Smim14, Atic, Nfrkb, Vdac1, Drc10, Uba52, Clstn3, F730043M19Rik, Tmem203, Pih1d1, Zfp113, Slc2a4, Rgs9, Actr10, Ubtd1, Ect2l, Zfp609, Trim31, Cmss1, Zfp365, Pik3c2a, Esd,
Meis3, Spdye4b, Ciao2a, Pstpip2, Vps37b, Cimap3, Gm14634, Dtwd1, Tmem51os1, Sfrp2, Cyc1, Ptprs, Enpp4, St6galnac4, Ets1, Zfp277, Zfp282, Atg13, Usf2, Zfp637, Ankrd13d, Phyh, 8430429K09Rik, Zfp85, Pum3,
Zbtb22, Orc6, Cirbp, Tbl3, Adgrg5, Copa, Emp3, Hmox2, Sec63, Faap100, Sh3bgrl, Gabpb2, Nckap5l, Ndufs4, Nsmce3, Lyrm9, Gm12250, Mfn2, Was, Tec, Abcf2, Gm20324, Tas2r138, Nedd9, Golga3,
Abhd11os, Clspn, Cdc42ep3, Alkbh7, Zng1, Pisd-ps3, Mgrn1, Chst14, Xpot, Sbf1, Dus4l, Apbb3, Exd2, Rfng, Hadha, Foxo1, Tamalin, Atp5me, Eola1, Celf5, Clu, Psme1, Gm2a, Dynlt1a, Simc1,
Zfp563, C3ar1, Ap3b1, Atf6b, Tmem127, Eid1, Tfam, Ubxn2b, Fam221a, Cstf2, Hspbp1, Diablo, Cyfip1, Map3k1, Vps26c, Stbd1, Smox, Gm11627, Med10, Mief1, Slc12a9, C030006K11Rik, Eef1d, Dtx3, Prxl2a,
Lztfl1, Plin2, Cdkn3, Isyna1, Eml2, Idh2, Aox4, Bet1, Casp3, Zfp472, Efr3b, Rmi2, Hdac8, Tax1bp3, Fbxo47, Sra1, 1300002E11Rik, Akr7a5, Plgrkt, Cript, Snapc5, Pan2, Znhit6, Ercc8, Mrpl37,
Gm21057, Irf8, Trip13, Ptpra, Atat1, Psme3, Tubb2a, Idua, Kank3, Kdm4a, Tpbgl, Socs2, Atp6v0a1, Tnni2, Rab5c, Smarcd2, Saxo2, Cmc1, Dcaf11, Nudt14, Zfp40, Lpp, Bard1, Imp3, Sfxn5,
Haus8, Runx2, Eepd1, Cdc37, Ttbk2, Htra2, Ypel4, BC037034, Hyi, Dnph1, Arcn1, Ifit1, Thoc2, Slfn9, Plekhb2, Sh3glb2, Depdc1b, Abl2, Ankra2, BC028528, Casp9, Slc26a11, Gm20735, Ints9, Slc1a5,
Rbm45, Gps1, Yme1l1, Agpat2, 4930583K01Rik, 4930556M19Rik, Uimc1, S1pr2, Polr1e, Tnfaip1, Trp53i11, Gid4, Vhl, Traf3ip2os1, Serhl, Mob3c, Dclk2, Slc30a9, Swsap1, Exoc6, Irgq, Exoc3l, Rpl7l1, Mettl25, Parg,
Spag7, Rgcc, Znrd2, Fam98c, Tmem140, Pisd-ps2, 2310009B15Rik, E130102H24Rik, Utp14a, Klhdc3, Ralgapa2, Zfand2b, Zfr2, Anapc5, Cep70, Stxbp5l, Arhgap35, Qsox1, Smim20, Tars2, Smurf2, Ldb1, Clec1a, Nin, Agk,
Rcsd1, Mmgt2, Rbm8a, Sord, STXBP3A, Cox7a1, Zfp7, Tmem63a, Flii, Dnase1l1, Pld4, Tcf19, Cstad, Usp6nl, 6820431F20Rik, Eif4e3, Twf2, Zfp512, Rpl27, Sidt2, Ndufaf4, Fbxw5, Btbd6, Pgap6, Slc48a1,
Mepce, Crkl, Caprin2, Paox, Slc37a3, Zfp322a, E030011O05Rik, Arrdc2, Mybbp1a, 9530051G07Rik, Dffb, Phb1, Lactb, Prps2, Prnd, 4931440J10Rik, 4930558J18Rik, Rps23, Ccno, Hs1bp3, Snhg5, Ccng1, Serac1, Alg8, Mrps27,
Aldh4a1, AI467606, Dxo, Capn7, Ube2l3, Ss18l1, Zfyve21, Hcn3, Pitrm1, Cd28, Ap1s1, Erap1, Mkln1os, Msl3l2, 1700028I16Rik, Lnx2, Pcsk7, Nfyb, Kcnj10, N4bp2, Lamp2, Lta, Baz2b, Armcx3, Gtf2b,
Ghdc, 2310033P09Rik, Ago1, Ppp4r1l-ps, Nap1l2, L2hgdh, Ribc1, Nucleolin, Macir, Afap1, Phf1, Taf9, Zfp346, Oga, BC026585, Hmces, Zfp974, Clybl, Rbx1, Tmem234, Tbc1d16, Gm3604, Gss, Actr3b, Atox1,
Ppp1cb, Zfp874b, Arfgap2, Cdc42bpg, Ndufaf3, Mt2, Cd274, 1810030O07Rik, Tmem87a, Ncbp2as2, Snrnp70, Sqor, Kif5b, Plcb2, Ankrd44, Atad2, Prpf38a, Aamp, Yipf4, Snrnp27, Chd7, Nek9, Meiob, Psma4
